# rhombomere 3 structural organization

Organism: Rattus norvegicus
Source: Gene Ontology annotations
Aspect: biological process
Evidence codes: ISO sequence orthology; ISS sequence or structural similarity

The process that contributes to creating the structural organization of rhombomere 3. This process pertains to the physical shaping of a rudimentary structure. Rhombomeres are transverse segments of the developing rhombencephalon. Rhombomeres are lineage restricted, express different genes from one another, and adopt different developmental fates. Rhombomeres are numbered in an anterior to posterior order.

Genes annotated directly (1):
- Egr2 (early growth response 2): involved in, ISS; ISO

Identifier: GO:0021659
Synonyms: rhombomere 3 structural organisation
Parent terms: is a rhombomere structural organization; part of rhombomere 3 morphogenesis
